# NR6A1 (nuclear receptor subfamily 6 group A member 1)

Organism: Homo sapiens
Source: ChEA3 tissue library, innate immunity
Content: genes co-expressed with the factor in samples of this tissue

Co-expressed genes (300):
RDH16, SLC1A6, BTBD7P1, GADL1, PLIN5, AC008072.1, RPS2P45, LPIN3, CH17-472G23.2, TMEM40, MIXL1, CTCFL, C4BPB, MRPS17P1, GALR1, IYD, NPAP1, MOBP, LECT2, LRRC74B, RP11-308D16.2, RP11-217O12.1, NOG, CYP27C1, RP11-551L14.4,
TPTE2P2, CORIN, TPD52L1, GPR83, FYB2, RASSF6, MEIOC, EFCAB3, MTND4LP30, HYKK, OLA1P3, ACSM2B, CATSPER2P1, ANKLE1, DLEU1, LDHAL6CP, TPH2, IGFL4, PDE6A, KIR3DX1, SERPINA10, DENND2C, NOX4, DCDC1, ZFP42,
MS4A1, ASB4, CARINH, AP4S1, ADGRF1, AC007326.1, SEC14L6, CHP2, RP11-153I24.5, MTRNR2L13, CTD-2206N4.4, CTD-2026D20.3, DFFB, HSD17B2, EYS, EPPIN, CTD-2554C21.2, CYP3A43, OR7D2, KIAA2012, ZNF493, ANXA13, SLCO1A2, SLC2A4, SLC19A4P,
PTPN3, DOCK8-AS1, ADGRD2, CYP2B6, MYH7B, RP5-1063M23.3, ZNF774, WHAMMP3, FBXO48, PATE2, IQANK1, WDR72, HRG, SH2D3A, ERVW-1, SPATA4, ADH4, PROM2, AL023806.1, SMIM31, CHMP1B2P, SMAGP, LPAL2, FUT1, CCL28,
AC009967.3, OPRD1, RP11-617J18.1, ANKRD20A19P, ASPA, BNIP3P28, MAGEA10, NOS1, NXNL2, CPN2, PDE11A, OR51E2, EMP2, RP11-307A17.2, CCDC198, KLC3, EFCAB6, TNFRSF13C, ZC3H11D, C6orf141, RP11-44F14.1, ZNF383, H2ACP1, UGT8, TRMT10B,
KIF6, RP11-583F24.7, RP11-586D19.1, RP11-702M1.2, AC106883.1, CST9LP1, GS1-466O4.3, IGHV3-50, IGHVII-49-1, RP11-536C10.9, RP4-810F7.1, ELOCP35, AP000358.5, ROCK1P1, OR10G5P, ZNF440, ANKUB1, ACSM2A, SACK1F, P2RX5-TAX1BP3, STRC, BORCS8, MTRFR, AL365202.1, PKD1L2,
TRPM6, TRAPPC3L, CCDC125, RP11-583F2.1, MTND4LP2, RP11-226E21.4, RPL21P135, TPRXL, SFXN2, PLPP2, RP3-499B10.3, RP11-402K9.1, WTIP, CFAP221, RP11-796L2.1, TSPAN10, HYPK, LHFPL5, AC068287.1, RBMY2NP, GINS4, AC123900.2, RAB11AP2, AC004129.7, GVQW1,
MS4A10, C1orf167, RP11-2P2.1, RGR, ZNF414, DEFB105B, CATIP, XKR9, FLG2, SLC22A25, PSMD10P2, IGKV2-19, KCNV1, FABP2, RP11-313J2.1, INO80C, SHISA9, HSFY5P, RP11-536P16.8, RP11-1113L8.7, BEND2, TTC16, SLC27A5, PAX5, CCDC169,
ZNF716, RP11-657G5.2, RP1-300I2.3, CTC-360J11.5, TRPV3, RP11-386I23.1, RP11-453D21.1, UNC13C, MTCYBP6, HTN3, XKR5, LINC02898, TCAF2, MSANTD1, FXYD3, SLC28A2, A2ML1, RP11-107P7.2, RP11-228O6.2, RP11-154D6.2, KIN, STK3, FAM153B, CDC20B, CATSPERG,
ADGRG2, RP11-749H20.3, RGSL1, SLC30A2, TECRL, ZNF273, HINFP, IGKV1-35, MYO3B, SPC25, CABP4, GDA, RP13-644M16.5, TERB2, H2AC2P, C2CD4A, AC012454.4, ACOXL, DDX50P1, RP11-758B24.1, CFTRP1, RP11-13L2.1, RP11-665C14.1, RP11-557C9.3, SNRPFP3,
AC009491.2, MTND1P7, RBMY1KP, RP11-105L10.1, RP11-548K12.11, TSPY17P, AC000111.4, MTND1P1, RP1-169P22.2, RP11-148O7.2, TRIM60P5Y, AC133104.2, AC004866.1, LARP7P1, RP11-646I6.3, POLN, PRRC2CP1, OR4C7P, ENPP6, CTB-147N14.7, PARP15, TCEANC, DIPK2B, ACSBG1, MTND2P25,
DMAC2L, ADAM29, ZNF526, AC016712.1, LRWD1, TTC34, LRAT, RP11-536C10.15, ZNF665, RP6-166C19.12, RP6-166C19.13, RP6-166C19.15, RP6-166C19.19, RP6-166C19.21, RBMY1F, ZNF490, CYP4F3, ATG10, FOXL2NB, SYNE4, ARL17B, CYB5R5, IARS2P1, RP11-324E6.4, RPL7AP13
